Organism: Homo sapiens
Source: Harmonizome dataset PFOCR Pathway Figure Associations 2024
Set type: pathway
Association: protein-pathway associations extracted from figures in published literature
Measurement: association by literature curation

Genes (8):
- IFNK (interferon kappa)
- TYK2 (tyrosine kinase 2)
- MX1 (MX dynamin like GTPase 1)
- JAK1 (Janus kinase 1)
- STAT1 (signal transducer and activator of transcription 1)
- IRF7 (interferon regulatory factor 7)
- IFNAR1 (interferon alpha and beta receptor subunit 1)
- STAT2 (signal transducer and activator of transcription 2)

Set: PMC3163738__F3
IFNA (type-I IFN) and IFN-λ (type-III IFN) signal through distinct receptor complexes, but activate the same intracellular signaling pathway (Pathway Figure Optical Character Recognition, )
Study: PMC3163738
Link: https://pfocr.wikipathways.org/figures/PMC3163738__F3.html
